Organism: Homo sapiens
Source: Harmonizome dataset HPO Gene-Disease Associations
Set type: phenotype
Association: gene-phenotype associations by mapping disease genes to disease phenotypes
Measurement: association by data aggregation

Genes (65):
- SGCB (sarcoglycan beta)
- CHKB (choline kinase beta)
- MGME1 (mitochondrial genome maintenance exonuclease 1)
- PSEN2 (presenilin 2)
- TNNI3 (troponin I3, cardiac type)
- ABCC9 (ATP binding cassette subfamily C member 9)
- DES (desmin)
- EYA4 (EYA transcriptional coactivator and phosphatase 4)
- FKTN (fukutin)
- FHL1 (four and a half LIM domains 1)
- ERBB3 (erb-b2 receptor tyrosine kinase 3)
- CRYAB (crystallin alpha B)
- HADHB (hydroxyacyl-CoA dehydrogenase trifunctional multienzyme complex subunit beta)
- DSG2 (desmoglein 2)
- HADHA (hydroxyacyl-CoA dehydrogenase trifunctional multienzyme complex subunit alpha)
- DMD (dystrophin)
- ADCY5 (adenylate cyclase 5)
- UBR1 (ubiquitin protein ligase E3 component n-recognin 1)
- TTN (titin)
- SDHAF1 (succinate dehydrogenase complex assembly factor 1)
- SELENON (selenoprotein N)
- ACAD9 (acyl-CoA dehydrogenase family member 9)
- LMNA (lamin A/C)
- PGM1 (phosphoglucomutase 1)
- MYH7 (myosin heavy chain 7)
- VCL (vinculin)
- SDHA (succinate dehydrogenase complex flavoprotein subunit A)
- MYH6 (myosin heavy chain 6)
- ACTA1 (actin alpha 1, skeletal muscle)
- DNAJC19 (DnaJ heat shock protein family (Hsp40) member C19)
- ACAD8 (acyl-CoA dehydrogenase family member 8)
- BOLA3 (bolA family member 3)
- HADH (hydroxyacyl-CoA dehydrogenase)
- LAMA4 (laminin subunit alpha 4)
- SPEG (striated muscle enriched protein kinase)
- CPT2 (carnitine palmitoyltransferase 2)
- SGCD (sarcoglycan delta)
- PLN (phospholamban)
- ACTN2 (actinin alpha 2)
- DPM3 (dolichyl-phosphate mannosyltransferase subunit 3, regulatory)
- TCAP (titin-cap)
- GATAD1 (GATA zinc finger domain containing 1)
- ALMS1 (ALMS1 centrosome and basal body associated protein)
- RBM20 (RNA binding motif protein 20)
- RAF1 (Raf-1 proto-oncogene, serine/threonine kinase)
- PSEN1 (presenilin 1)
- GLB1 (galactosidase beta 1)
- TAFAZZIN (tafazzin, phospholipid-lysophospholipid transacylase)
- JUP (junction plakoglobin)
- TNNC1 (troponin C1, slow skeletal and cardiac type)
- MYBPC3 (myosin binding protein C3)
- EPG5 (ectopic P-granules 5 autophagy tethering factor)
- POLG (DNA polymerase gamma, catalytic subunit)
- CSRP3 (cysteine and glycine rich protein 3)
- RBCK1 (RANBP2-type and C3HC4-type zinc finger containing 1)
- TSFM (Ts translation elongation factor, mitochondrial)
- TPM3 (tropomyosin 3)
- LAMP2 (lysosome associated membrane protein 2)
- TPM1 (tropomyosin 1)
- FKRP (fukutin related protein)
- NEXN (nexilin F-actin binding protein)
- TMPO (thymopoietin)
- DOLK (dolichol kinase)
- SCN5A (sodium voltage-gated channel alpha subunit 5)
- TNNT2 (troponin T2, cardiac type)

Set: dilated cardiomyopathy
An intrinsic cardiomyopathy that results in damage to the myocardium causing the heart to pump blood inefficiently.. A form of CARDIAC MUSCLE disease that is characterized by ventricular dilation, VENTRICULAR DYSFUNCTION, and HEART FAILURE. Risk factors include SMOKING; ALCOHOL DRINKING; HYPERTENSION; INFECTION; PREGNANCY; and mutations in the LMNA gene encoding LAMIN TYPE A, a NUCLEAR LAMINA protein.|decreased function of the heart associated with cardiac enlargement and congestive heart failure (Experimental Factor Ontology, EFO_0000407)
Link: http://compbio.charite.de/hpoweb/showterm?id=HP:0001644
